Transcription factor: TBX22 (T-box transcription factor 22)
Species: Homo sapiens
Database: ChEA3 tissue library, osteoblast
Content: genes co-expressed with the factor in samples of this tissue

Co-expressed genes (300):
ABC7-481722F1.1, ABC9-43961700F1.1, AC000111.4, AC004006.2, AC005034.2, AC005255.6, AC005626.3, AC007136.1, AC007568.1, AC009965.1, AC010095.6, AC010518.3, AC011233.2, AC011513.3, AC011515.2, AC012497.2, AC016561.1, AC018693.5, AC068831.12, AC073143.1, AC073464.6, AC078899.4, AC078974.2, AC079776.6, AC087499.9,
AC090955.5, AC092570.1, AC092646.1, AC093698.4, AC103563.7, AC104306.4, AC104389.32, AC104698.2, AC104843.4, AC105443.2, AC113618.2, AC114755.2, AC114973.1, AC117947.1, AC130464.1, AC134915.1, AC136352.1, AC136616.2, AC144838.3, ACTR3BP3, ADAM6, AF003529.2, AF146191.8, AF238378.7, AFM,
AGGF1P4, AGGF1P7, AL133247.3, AL591704.7, AL591704.9, ANKRD26P2, AP000350.7, AP000351.4, AP000358.5, AP000563.2, AP000641.1, AP000648.6, AP003385.2, APOBEC1, APOBEC3AP1, ARHGAP42P3, ARL2BPP1, ARL2BPP5, ARL2BPP7, ATP5MC1P1, ATP8A2P1, ACNATP, BCAS2P3, BIRC8, BMI1P1,
BMP15, BNIP3P31, BSPH1, BTF3P15, C1QBPP1, C1QL1P1, C2orf69P4, CABP2, CARTPT, CATSPER4, CCNB1IP1P2, CCT4P1, CD24P2, CEACAM4, CEACAMP3, CH17-118O6.4, CH17-219N22.1, CH17-223I5.1, CH17-60O17.5, CHEK2P3, CHMP1AP1, CLEC6A, CLRN2, CMB9-14B22.1, CNOT7P2,
CRIP1P4, CRYGC, CT45A2, CT45A8, CTA-150C2.20, CTAG1B, CTB-23I7.2, CTB-31C7.3, CTB-95B16.1, CTBP2P1, CTC-360J11.6, CTC-447K7.1, CTC-457E21.7, CTC-499B15.1, CTD-2014N11.2, CTD-2017D15.1, CTD-2117L12.3, CTD-2144E22.11, CTD-2151A2.3, CTD-2267G17.2, CTD-2324A24.2, CTD-2343P13.1, CTD-2355J17.2, CTD-3020H12.3, CTHRC1P1,
CUL4AP1, CXorf51A, CYB5AP5, CYCSP44, CYP2AC1P, CYP2C58P, CYP4F10P, CYP4F36P, DEFA4, DEFB121, DPPA5P4, DUSP21, DUX4L8, DUXAP2, DYNLL1P5, EEF1GP6, EIF5P2, ELK2AP, ELL2P2, ELL2P3, EXOGP1, FABP3P2, FAM166AP7, FCF1P6, FGF3,
FGFR3P5, FGFR3P6, FOXR2, FSHB, FTH1P14, FTLP13, FXYD6P2, GAPDHP26, GDF2, GEMIN8P2, GHC-1077H7.2, GP9, MAS1LP2, GS1-164F24.1, GS1-383H3.6, GS1-388B5.4, GS1-388B5.6, GS1-466O4.2, GS1-594A7.5, GSTA12P, GU182343.1, GU182353.1, GZMOP, HBBP1, HIGD1AP10,
HIGD1AP15, HIGD1AP3, HINT2P1, H2BC1, H2BC2P, H4C7, HMGB1P15, HMGB1P32, HMGB1P45, HMGB3P19, HMGB3P27, HMGN2P21, HNRNPMP2, HOMER2P2, HSPA8P17, HSPE1P23, HSPE1P24, IFNA6, IFNL2, IGHEP1, IGHV1-24, IGHV1OR15-3, IGHV3-13, IGHV3-20, IGHV3-33-2,
IGHV3-36, IGHV3-53, IGHV3-71, IGHV4-4, IGHV4-61, IGHV6-1, IGHV7-27, IGHVII-1-1, IGHVII-33-1, IGHVII-44-2, IGHVII-60-1, IGHVII-78-1, IGHVIII-2-1, IGHVIII-25-1, IGHVIII-67-3, IGKV1D-16, IGKV1D-32, IGKV1OR2-118, IGKV2-18, IGKV2-19, IGKV2-30, IGKV2-38, IGKV2D-23, IGKV2D-29, IGKV2OR2-2,
IGKV2OR2-7, IGKV2OR2-7D, IGKV2OR2-8, IGKV2OR22-4, IGKV3-31, IGKV3D-11, IGKV3D-25, IGKV3OR2-5, IGKV5-2, IGKV6D-41, IGLC5, IGLJ5, IGLV1-40, IGLV2-11, IGLV2-18, IGLV3-12, IGLV3-13, IGLV3-2, IGLV3-24, IGLV3-30, IGLV3-31, IGLV3-9, IGLV7-35, IGLV7-43, IGLVI-20,
IGLVIV-64, IGLVVI-25-1, JKAMPP1, KB-1247B1.1, KB-288A10.17, KLK12, KRT128P, KRT8P30, KRT8P37, KRTAP10-13P, KRTAP12-3, KRTAP19-1, KRTAP21-3, KRTAP24-1, KRTAP3-4P, KRTAP5-14P, KRTAP6-3, KRTAP9-2, KSR1P1, LARP7P4, LCE1A, LCE3E, LDHBP3, LILRP1, LIN28AP2,
LIPT1P1, LL0XNC01-177E8.2, LL22NC03-22A12.12, LL22NC03-23C6.15, LL22NC03-24A12.9, LL22NC03-30E12.11, LL22NC03-48A11.14, LSM6P2, LUZP4P1, LY6G6F, LYPLA1P1, LYZL4, MAGEB16, MAGEB5, MAGEB6B, MAPRE1P3, MARK2P13, MAS1L, MBD3L1, MED15P3, MED28P8, METTL8P1, MRGPRX1, MRPS21P1, MTCO1P17
